polarity
Homo sapiens, Harmonizome dataset Phosphosite Textmining Biological Term Annotations

Set type: biological term
Association: protein-biological term associations by occurrence of biological term in abstracts of publications describing phosphosite on protein
Measurement: association by text-mining

Genes (139):
AQP5, PLEKHG5, NEK3, CAV1, VANGL2, FZD3, MAPK3, PARD3, GPSM2, LLGL1, MYL9, AKT1, IGF2BP1, BRSK2, BRSK1, SIPA1L1, TUBGCP6, FOXO3, CDC25C, MARCKSL1, ARHGEF2, RAB11FIP2, LLGL2, RPS6, ANKRD6,
MARK2, PIGR, PPP1R12A, CTNNB1, SLC28A2, ATM, AURKB, AQP2, PTEN, DYNLT1, RB1, MARK1, PIK3R1, FOXO1, SMAD2, CALD1, TP53, NOS3, ATR, EZR, AQP9, MAP2, PIP5K1C, CDH5, BAD,
DAB2, SSH2, CLASP2, NEUROD1, MSN, WWTR1, DPYSL2, CFL1, BCAR1, MCC, IQGAP1, MAPT, CDC25B, PAK1, KDR, VASP, SMAD4, MAPK1, NDEL1, GORASP1, CEACAM1, TP63, NF2, CLDN3, GIT1,
VIM, GRIA1, PLCG1, SRC, NEUROG2, DLGAP1, PARD6A, TBC1D4, PRKCI, H3C1, AKT2, ERBB2, EPHA2, PRKCZ, PTK2, PARD3B, MARK3, RHBG, CLDN7, RDX, STK11, FLRT1, GSK3B, KCNK18, AURKA,
EGFR, CRMP1, BAIAP2, NUMB, DLG4, AMOTL2, ARHGAP24, PTK2B, STK26, WEE1, TSC2, DLG1, GSK3A, PHACTR3, PAK3, TLN1, LSP1, STMN1, MAP1B, AMOT, OCLN, PXN, NTRK1, SMURF1, PRKAA1,
TRPV5, KLF10, JAM2, MAPK14, SDCBP, APP, CHEK2, GLI1, SP1, MYL12B, MAPK8, TCP1, TIAM2, F11R
